Gene list: Bosutinib
Species: Homo sapiens
Database: Harmonizome dataset DrugBank Drug Targets
Link: http://www.drugbank.ca/drugs/DB06616
Set type: drug
Association: protein-drug associations by manual literature curation
Measurement: association by literature curation

Genes (9):
ABL1, BCR, CAMK2G, HCK, LYN, MAP2K1, MAP2K2, MAP3K2, SRC
